Elevated circulating beta-glucuronidase activity
Homo sapiens, Human Phenotype Ontology gene annotations

The activity of beta-glucuronidase (EC 3.2.1.31) in the blood circulation is above the upper limit of normal.

Identifier: HP:6000819
Parent terms: is a Abnormal circulating enzyme concentration or activity

Genes with this phenotype in their diseases (1):
- MBTPS1 (membrane bound transcription factor peptidase, site 1): spondyloepiphyseal dysplasia, kondo-fu type (OMIM:618392, 1/1)
